HEL 92.1.7
Homo sapiens, Enrichr library DepMap WG CRISPR Screens Broad CellLines 2019

Set type: genes whose CRISPR knockout reduces the fitness of a cancer cell line
Resource: https://depmap.org/

Genes (341):
LIAS, COX11, RLN2, CER1, ARSB, ESCO2, DMAC1, APOL2, TNS3, NPIPA5, OR8A1, COX18, CASP6, TMED10, DROSHA, NANP, ARPC2, NAPRT, PRP4K, TLCD4, CDC37L1, CEP68, CYP4F11, LLPH, EP300,
PITRM1, ARRB1, TOPORS, PEX6, PCDHA11, ENSA, BRD8, SLC35G6, MYB, PUM3, SPACA1, ERBB2, LMO2, SPRING1, KRTDAP, LAMC3, CCL17, PCDHGC3, EMSY, NR0B2, SCAND1, COG7, CLK2, UBIAD1, USP17L5,
PFDN4, DHX29, FIS1, CPAMD8, SRD5A3, OGDH, MTRNR2L1, FPGS, COP1, KRTAP10-1, KRT31, SOX10, MYL9, LINC02875, NSG1, RBX1, STX4, CDS2, CEACAM6, IPPK, MED23, MORC2, TFAP4, DERL2, COG6,
CMIP, DDA1, SLC4A1AP, CATSPER2, DCAF12, KCTD10, HSD11B1L, MYL3, CHTF18, H2BC3, STK24, FOXD2, CAD, KIF2C, SPATA6L, ZNF335, KLF1, KRAS, SOS1, PDS5A, TGFBR3L, CAND1, MBNL1, ROPN1L, DPM1,
FBXW11, NIPBL, H2AC18, TRNAU1AP, PCDHA4, COQ5, RHOA, SHFL, RSU1, MAP3K11, STN1, RAB3D, CIZ1, SDHAF1, IFI44L, ALG12, RAD54L2, SCAF8, ACD, TSC22D2, ZEB2, MOCS2, STT3B, ANK1, MARCHF9,
EDIL3, DPPA3, ITGA6, SLC35D1, NDUFAF7, GIPC3, NAMPT, TPTE, RFK, RDH11, STARD9, UBALD1, ISYNA1, MAFA, RANBP10, PA2G4, RUNX1, SLC38A2, DPM3, MPL, MSS51, WDR76, OVOL2, EEF1AKMT2, POGLUT1,
PHKG1, GAA, ARHGAP11B, CDK4, RIMBP3B, ADAT3, LIN37, TSC2, C19orf67, H3-5, KCTD21, SNX21, MMP17, TBP, RLN1, LDB1, DLD, TULP1, WASHC5, GTSE1, PGPEP1, SREBF1, PLIN2, SP1, MEAK7,
RGPD2, DHX38, PCSK9, GART, SFXN1, TPBGL, MTHFD1, ABCG1, HCN2, GABPB1, CLPS, FDX1, SKAP1, TUB, TBC1D31, GUCD1, ST6GALNAC4, KMT2D, TDP1, FLI1, SPRYD4, CYB5B, OSM, GATAD1, DAGLB,
MROH7, POLR1G, ATIC, DPF2, ABHD12B, NBPF15, CRACDL, ZFPM1, TXN2, MED27, ATXN1L, TAF1A, MYLK2, RPIA, NDUFB7, REM1, COPS9, TMED1, SLC39A10, MEAF6, ARMH1, FAM86C1P, DLST, PARN, PFAS,
KRT9, TCAP, EFR3A, COX10, INPP4A, MED24, EMC6, USP24, H2AC14, HSP90AB1, YAF2, GSTM4, SLC7A1, OR2A1, FRG1, MICALL1, P4HA3, TWF1, LIMD2, PTP4A2, BRD2, ATMIN, SLC25A19, PDZK1IP1, KHDRBS2,
GFI1B, ANKRD35, GOLGA8N, ANKRD39, PFKL, TNPO1, NFIB, NOL4L, KRTAP10-9, RAD1, RAB11A, RRAGA, PSPC1, MAD2L1BP, HYI, SPDYE1, ZNF619, TMEM240, TRIT1, LPAR2, KRT6A, SPAG5, APOA5, CBFB, TYRP1,
PPP2R2A, LSM14A, ADSS2, BOLA2, H2BC10, LURAP1, PEX26, NCOR2, ATP1B3, H4C12, HPS1, CENPB, DNAJB1, CFAP144, DNAJB6, KIF18B, CDH15, SMUG1, ALDOC, ARMC6, PLAGL2, NME6, XPA, CD2BP2, WDR54,
UMPS, NCDN, OR4M2, CA5A, ZMIZ1, FAM120A2P, DPPA5, YBX3, TTLL11, TYMS, SET, OAT, IER3, NPIPB6, MEX3A, NPIPB5, CEP55, PSAT1, NIPAL2, NXT1, SLC39A6, FAM219A, ELOVL1, DFFB, PAICS,
PPIAL4G, UQCR10, GGT1, BET1, GANAB, TESK1, PTGER3, ADPRS, MED16, CDKL2, DND1, MC3R, PTMA, FGD5, C17orf58, SLC44A2
